# PMC6145927-41467 2018 5729 MOESM6 ESM.xlsx-Breast Phenotype Genesets-SMID BREAST CANCER LUMINAL B UP

Organism: Homo sapiens
Source: Enrichr library Rummagene signatures
Set type: gene sets mined from supplementary tables of open-access papers
Resource: https://rummagene.com/

Labelled up (179):
ABAT, ABCA3, ABCC8, ACADSB, ACOX2, AGL, AGR2, AGTR1, ALG8, AMIGO2, ANXA9, ARNT2, ASCL1, B9D1, BAIAP3, BMPR1B, CA12, CACNA1D, CACNA2D2, CACNG4, CAMK2B, CCDC106, CCND1, CEACAM1, CEACAM5,
CEACAM6, CEACAM7, CELSR1, CELSR3, CGA, CHGA, CHN2, CLSTN2, CRABP2, CRIP1, CYP2A13, CYP2A6, CYP2A7, DACH1, DCAF10, DCPH1, DENND1B, DIO1, DNAI7, DNAJC1, DNAJC12, DNALI1, EEF1A2, ENPP1, EPOR,
ERBB4, ESR1, EVL, FAM234B, FBP1, FGFR2, FLRT3, FOXA1, G6PC3, GATA3, GDF15, GFRA1, GLRB, GLS2, GNG13, GP2, GPR162, GREB1, GRIA2, GSTM3, GSTZ1, HDAC11, HEXIM1, HPN, IFT122,
IL24, IL6ST, INSM1, ISYNA1, KCNE4, KCNJ3, KCNK15, KCTD3, KDM4B, KIF5C, KRT18, LDLRAD4, MAGI2, MAPT, MCCC2, METRN, MLPH, MRPS30, MSMB, MYT1, NAIP, NAT1, NAT2, NELL2, NHERF1,
NKAIN1, NOVA1, NPY1R, NUDT6, PCLO, PCSK6, PIERCE1, PIEZO2, PLEKHF2, PPP1R3C, PSG1, PSG3, PSG4, PSG6, PSG7, PSG8, PSG9, PTGES, PTPRT, PVALB, PYCR3, QDPR, RAB11FIP1, RAB26, RABEP1,
RDH16, REPS2, RET, RETREG1, RHBDL1, RSF1, SCCPDH, SCUBE2, SEMA3B, SERPINA3, SERPINA5, SERPINA6, SERPINI1, SIAH2, SLC19A2, SLC1A1, SLC27A2, SLC39A6, SLC6A4, SLC8A2, SMN1, SMN2, SORD, SPAG16, SPINK4,
SREBF1, SSTR2, STC1, STK32B, SYBU, SYT1, SYT17, TBC1D30, TBC1D9, TEDC2, TESMIN, TFF1, TFF3, TJP3, TNNI3, TNNT1, TOX3, TPPP3, TRIM9, TRPA1, TTC12, UGCG, WFDC2, WWP1, YBX2,
ZDHHC11, ZDHHC11B, ZMYND10, ZNF652

Study: PMC6145927
